ZNF705G (zinc finger protein 705G)
Homo sapiens, ChEA3 tissue library, brain

Content: genes co-expressed with the factor in samples of this tissue

Co-expressed genes (300):
SLC25A6P6 OR5K3 RP4-663N10.2 AC004911.2 SDCBP2P1 AC010141.4 DCANP1 TULP3P1 ALOX15P2 KRT8P17 OR51B5 PHB1P3 DEFB132 RP11-578F21.4 ARHGAP42P3 RPL23AP89 TGIF1P1 LRRC37A13P RP11-1281K21.2 FSCB RPL17P2 CYP2G1P RPS7P9 MROH3P SLC25A36P1
OR11N1P CTB-167G5.7 RP13-140E4.1 SLC66A2P1 OPN5 ACKR5 AQP12B RPL21P103 DUX4L28 OR7E117P RPL37P15 S100A7A AHCYP2 RPS20P2 BTF3P10 AC008694.2 CTD-2643K12.1 CTB-133G6.1 CTD-2290C23.2 MTND2P31 RPL29P30 LDHAP5 PGPEP1L PRL LRRC37A16P
TNPO1P3 RP11-697N18.1 RP11-112J1.3 RPL18AP15 AC092155.1 RPS3AP54 RP11-85G20.1 ARFGEF1 GAPDHP71 ANKRD20A9P RP11-555K12.2 CD177 LRRC37A6P AC008280.1 PCDHB8 RPSAP44 RPL23AP2 RPL7P26 RP11-278L15.6 ACTBP1 LYARP1 RP11-339A7.1 DDX50P2 RPL23AP15 RPL7P33
PPIAP6 TMEM239 RP11-204C16.4 RP11-289K10.1 IMPA1 ZNF705A CCDC159 RP11-388B24.4 RP11-51L5.2 RPS27AP2 IGSF10 EEF1A1P29 EEF1A1P7 C3orf85 FAM25A UGT2A3 RP11-192I24.1 RP11-351O2.2 OR3A3 LGALS9DP PPIAL4C CTD-2547E10.6 RP5-944M2.4 SAA2-SAA4 RP11-353H3.1
RP11-215A19.2 RP11-506K19.1 GAPDHP68 GAPDHP1 RP11-588H23.5 OOSP1 UGT2B17 RP11-403I13.9 RP11-403I13.4 RP11-382B18.5 AC055876.1 DUXAP8 RP11-368M16.7 IGHG4 EHMT1 IFITM4P RP11-26H16.1 RPSAP35 CCDC179 RP11-100G15.10 IGKJ2 PABPC1P6 RP11-788A1.1 RP1-73A14.1 XXBAC-BPG181B23.6
RPL21P134 RP5-1120P11.4 AF011889.5 RPS2P6 TSSK1B AC007389.1 RP11-10G12.1 OR6E1P RP11-131M6.1 RP13-258O15.1 RP11-20P5.2 RP11-672F9.1 EIF4E3 YWHAZP6 GRIFIN AC027682.1 AC022210.2 ADAM6 EEF1A1P2 C11orf97 LA16C-60H5.7 NLRP3P1 IGHG2 MBL3P RP11-248J23.5
GS1-600G8.4 AC093142.2 TEKT2 EEF1A1P4 CD48 RNASE2 RP11-425L10.1 PIK3R6 HNRNPA1P21 AC079250.1 RP11-330L19.2 PPIAP19 RP11-885B4.2 AC109631.1 EEF1A1P19 TP53TG3D RP11-369J21.13 GAPDHP21 CTD-2285G11.1 PPIAP29 GJB4 RPS3AP26 RP11-496I2.5 CEACAM20 RP11-188C12.2
ST3GAL1P1 AC018755.18 TP53TG3 EEF1A1P14 RPL21P18 RP11-367G18.2 RP11-955H22.2 AC005041.11 TRPC5OS CRNN ANTXRLP1 HSPB1P1 ALPI RPS26P31 VENTXP7 PPIAP31 RP11-543B16.1 RP3-465N24.5 RP11-6B6.3 USP37 RP11-69H7.2 RPL23AP74 RP11-249L12.1 SYT14P1 ENPP7P3
MRPL42P4 RP11-392E22.5 AP005242.1 ZBTB45P1 OR5BT1P CLDN34 DEFB109B GLUD1P6 RP11-32B5.2 LILRA3 RPL21P67 OR1D3P AC079922.2 OR5BK1P AC213203.1 TPT1P11 SNAPC5P1 MMP12 RP11-513O17.1 RNASE3 AC009299.4 CD177P1 ACSM4 RP11-144C15.2 RP11-481L19.3
RPL21P33 RP11-613M5.2 SCAMP1 RPL4P5 IGLC1 RPS3AP5 EEF1A1P16 ZNF705B DEFB131A RP11-511P7.4 SPINK7 RP1-172N19.1 BLACE RP11-402P6.9 AQR C9orf152 RPL3P11 ABCB1 HNRNPA1P15 AL590763.16 ZC3H11B RP11-486O13.5 HNRNPA1P52 ASCL5 RP11-407P2.1
RP11-605P22.1 PGPEP1 RP11-291L22.9 RP11-1223D19.2 CYP4A26P GTF2IP12 ACSM5P1 CTD-2116N17.1 ANKRD65 MTCO1P53 PVALEF KRT6C RPS3AP6 KHDRBS2 RPS3AP25 DMBT1 GPR79P OR5AH1P RP1-228H13.1 MOXD2P RP11-247I13.3 RPL34P27 KRTAP5-2 TRGV1 KRT13
EEF1A1P8 CIB3 REG3A RP11-644F5.12 RP11-435F17.1 AL008723.1 GS1-259H13.13 RP11-175I6.1 OFCC1 FGF7P2 RP11-343C2.9 ARL5C KCP RP11-303G3.6 RP3-514P16.1 RP11-163O19.11 RP11-693N9.2 LGALS9 DEFB109A RPL7P23 RP11-151F5.2 AC023908.1 RPS3AP47 AC093724.2 RP11-267J23.4
